MXI1 (MAX interactor 1, dimerization protein) (part 6 of 7)
Homo sapiens, UniBind robust binding sites

Method: ChIP-seq peaks with a well-placed motif match, within 1000 bases of a transcription start site; from most of the collection's experiments

Genes with a site, most supported first, continued:
AL513327.3, ZSCAN20, DLGAP3, TMEM35B, ENSG00000284773, TFAP2E, AGO4, TEKT2, LOC100128093, COL8A2, MNMIP1, EVA1B, AL596257.1, GRIK3, CDCA8, FHL3, AL354702.2, SNORA55, NT5C1A, BMP8B, LOC101929536, LINC02811, COL9A2, EXO5, ENSG00000238287,
RIMS3, CITED4, LOC100128362, AL391730.2, SLFNL1, SCMH1-DT, RIMKLA, ZNF691, ZNF691-DT, ATP6V0CP4, AC099795.1, CDC20, CDC20-DT, MED8, KDM4A, ENSG00000284989, ARTN, RNU5D-1, DYNLT4, BTBD19, ENSG00000290041, TMEM69, ENSG00000291138, MOB3C, EFCAB14,
LINC00853, ENSG00000225506, TAL1, TRABD2B, AGBL4, ELAVL4, ENSG00000230828, RAB3B, ENSG00000224680, ENSG00000233664, ZYG11B, SCP2, ENSG00000264834, USP24, LINC01767, FYB2, DAB1, LINC02777, CYP2J2, TM2D1, PATJ, ENSG00000271200, KANK4, RAVER2, LEPR,
LEPROT, ENSG00000224570, PDE4B, DYNLT5, IL12RB2, CTH, CRYZ, TYW3, ST6GALNAC5, USP33, DNAJB4, AC103591.3, AL353651.1, ADGRL2, TTLL7, LPAR3, MCOLN2, BCL10, ENSG00000223653, AC092807.3, AC092807.2, CCN1, COL24A1, ODF2L, EPHX4,
ENSG00000289483, BTBD8, GFI1, ENSG00000289544, FNBP1L, SLC44A3-AS1, TLCD4-RWDD3, RWDD3, RWDD3-DT, PLPPR4, PALMD, ENSG00000271578, S1PR1, ENSG00000225938, OLFM3, RNPC3, RNPC3-DT, PRMT6, VAV3, SLC25A24, AL359258.2, ENSG00000280186, HENMT1, AL160171.1, STXBP3,
ELAPOR1, CFAP276, CELSR2, GSTM4, GSTM2, EPS8L3, SLC6A17-AS1, KCNA3, LRIF1, AL360270.3, CHI3L2, DENND2D, PPM1J, ENSG00000261595, AL390242.1, OLFML3, DENND2C, TSPAN2, NGF, LOC112268234, SLC22A15, IGSF3, PTGFRN, AL157904.1, VTCN1,
AL358072.1, TENT5C, TENT5C-DT, SPAG17, LOC105378930, NBPF8, ENSG00000290121, NBPF20, RNVU1-31, MIR6736, LIX1L-AS1, RBM8A, ENSG00000280778, ENSG00000289565, RNVU1-6, ENSG00000233396, AC239799.2, FMO5, RNVU1-7, SF3B4, OTUD7B, PLEKHO1, TARS2, ADAMTSL4, GOLPH3L,
ARNT, C1orf56, GABPB2, VPS72, PI4KB, AL391069.3, PSMB4, CGN, RIIAD1, TDRKH, TDRKH-AS1, S100A10, AL450992.1, ENSG00000238279, S100A4, S100A1, S100A13, ILF2, GATAD2B, LOC101928059, AL358472.4, ENSG00000285779, RPS27, IL6R-AS1, KCNN3,
MIR4258, SYT11, LOC124904686, RIT1, KHDC4, SLC25A44, GLMP, IQGAP3, CRABP2, KIRREL1, CADM3, CFAP45, MIR4259, ENSG00000287040, SLAMF1, USF1, ENSG00000289121, ENSG00000228917, KLHDC9, DEDD, USP21, AL590714.1, NDUFS2, RRM2P2, AL592295.4,
AL592295.5, RGS4, ALDH9A1, ENSG00000215838, AL358115.1, FAM78B, ENSG00000234142, AL359962.3, GPR161, CCDC181, FIRRM, METTL18, KIFAP3, ENSG00000224896, GORAB, GORAB-AS1, PRRX1, FMO1, FMO4, DNM3, MIR3120, MIR214, MIR199A2, ENSG00000230630, TNFSF4,
ANKRD45, ENSG00000285777, KLHL20, RC3H1, RC3H1-DT, KIAA0040, TNR, LINC02803, ASTN1, CRYZL2P, ANGPTL1, AXDND1, FAM163A, LHX4, KIAA1614-AS1, RGS8, NIBAN1, TPR, ODR4, PTGS2, ENSG00000273129, PLA2G4A, RGS2-AS1, CDC73, KCNT2,
CRB1, NEK7, ENSG00000290125, TNNT2, LAD1, AC119427.1, AC096677.2, PHLDA3, MIR5191, ENSG00000235121, IPO9, IPO9-AS1, LMOD1, RNPEP, ARL8A, PTPRVP, SOX13, GOLT1A, AL592114.3, CNTN2, DSTYK, NUAK2, CDK18, SLC60A1, IKBKE,
AC244034.2, ENSG00000237074, ENSG00000289071, G0S2, SYT14, SERTAD4, ENSG00000203706, KCNH1, ENSG00000234233, RD3, AC105275.1, LPGAT1, LPGAT1-AS1, ENSG00000237980, RPS6KC1, PROX1, PROX1-AS1, KCNK2, ESRRG, SLC30A10, MARK1, C1orf115, MTARC1, ENSG00000286231, AL513314.1,
SUSD4, CAPN2, CNIH3, CNIH3-AS2, LOC102723834, AC099066.1, ITPKB, WNT9A, LOC124904535, AL139288.1, TRIM17, RNA5S17, COG2, FAM89A, TRIM67, MAP10, PCNX2, ENSG00000251508, MAP3K21, KCNK1, ENSG00000289305, SLC35F3, LOC124904553, LINC01354, ENSG00000288760,
ENSG00000258082, ENSG00000227236, AL139161.1, ERO1B, ACTN2, RYR2, CHRM3, AL359764.2, PLD5, ZBTB18, ENSG00000289055, CATSPERE, AL451007.2, C1orf202, SMYD3-AS1, RPL7AP82, ZNF669, ENSG00000286747, PGBD2, DIP2C, AL392083.1, ADARB2, PITRM1, ENSG00000229672, AL513303.1,
AC025822.2, AKR1E2, ENSG00000232807, IL15RA, LINC02649, PRKCQ, PRKCQ-AS1, LINC00707, ENSG00000285988, LOC105376387, GATA3-AS1, GATA3, USP6NL, USP6NL-AS1, ECHDC3, PROSER2, PROSER2-AS1, MIR548AK, SEPHS1, ENSG00000289585, BEND7, ENSG00000227175, ENSG00000235410, LOC105376429, MINDY3,
PLXDC2, LOC124902388, NEBL, ENSG00000231920, AL158211.3, ARHGAP21, PRTFDC1, AL512598.1, ENSG00000285859, GPR158, MPP7, ENSG00000282996, RNU6-1067P, ENSG00000288874, JCAD, DNM1P17, ENSG00000241621, LOC105376478, ENSG00000289898, HMGB1P7, CCDC7, ENSG00000286409, MIR4683, ENSG00000287528, FZD8,
RET, FXYD4, ZNF32, DEPP1, PARGP1, TIMM23, DRGX, SLC18A3, C10orf53, AC069547.2, A1CF, AC022537.1, PCDH15, SLC16A9, ANK3, CDK1, LINC00845, TMEM26, TMEM26-AS1, ENSG00000289834, RTKN2, AC067751.1, LRRTM3, ENSG00000289325, CTNNA3,
MYPN, TET1, TACR2, COL13A1, ADAMTS14, PCBD1, UNC5B-AS1, C10orf105, MCU, NUDT13, ECD, FAM149B1, CFAP70, VCL, ENSG00000272692, AC010997.5, RNA5SP321, ENSG00000277981, LINC00856, AL356753.1, ENSG00000235924, DPY19L2P5, PLAC9, MAT1A, DYDC2,
DYDC1, TSPAN14, CCSER2, MIR346, WAPL, WAPL-DT, ENSG00000237205, FAS, ACTA2, ENSG00000275693, CH25H, IFIT3, KIF20B, AL157400.3, HTR7, ENSG00000289512, ENSG00000224851, MYOF, RBP4, PLCE1, PAWRP1, PDLIM1, CCNJ, PIK3AP1, ARHGAP19,
ARHGAP19-SLIT1, ANKRD2, MORN4, CRTAC1, PYROXD2, ABCC2, CWF19L1, OLMALINC, HIF1AN, KAZALD1-DT, BTRC, POLL, DPCD, FGF8, OGA, KCNIP2-AS1, ARMH3, ACTR1A, ENSG00000166272, RNU6-1231P, INA, PCGF6, MIR1307, NEURL1, SH3PXD2A,
STN1, CFAP43, GSTO2, MIR4482, SORCS1, ENSG00000289954, ADRA2A, AL136119.1, TCF7L2, ENSG00000233547, HABP2, NHLRC2, DCLRE1A, ATRNL1, GFRA1, LOC107984273, PRLHR, DENND10, ENSG00000228485, MIR4681, PLPP4, AC063960.2, HTRA1, ENSG00000285955, HMX2,
LINC02641, CHST15, LHPP, EEF1AKMT2, ENSG00000258539, MGMT, TCERG1L, AL162274.1, JAKMIP3, ENSG00000235010, DPYSL4, ENSG00000226900, ENSG00000224758, KNDC1, PRAP1, ECHS1, CYP2E1, IFITM1, B4GALNT4, SIGIRR, ANO9, DRD4, AP006621.4, CRACR2B, ENSG00000287935,
BRSK2, KRTAP5-5, PRADX, ASCL2, CD81, CD81-AS1, TSSC4, KCNQ1, CARS1, AC108448.3, OSBPL5, FAM86GP, OR51S1, HBD, ENSG00000229988, ENSG00000290652, BGLT3, TRIM6, TRIM6-TRIM34, LOC101927825, CAVIN3, TRIM3, ENSG00000285338, TPP1, AC091564.6,
DCHS1, PPFIBP2, SYT9-AS1, RIC3, RIC3-DT, LMO1, STK33, ENSG00000255159, NRIP3, NRIP3-DT, MIR5691, AC079296.2, SWAP70, IRAG1, ZBED5, ZBED5-AS1, DKK3, ENSG00000256206, LINC02682, RPS13, TSG101, ENSG00000289499, UEVLD, ENSG00000254966, MRGPRX8P,
ZDHHC13, ENSG00000255270, NAV2-AS3, HTATIP2, ENSG00000171714, FANCF, SVIP, AC006299.1, LUZP2, ANO3, ENSG00000254819, LGR4-AS1, BDNF, ENSG00000254489, MPPED2, WT1-AS, WT1, ENSG00000273677, ENSG00000278822, KIAA1549L, ENSG00000284969, CD59, FBXO3, PDHX, APIP,
SLC1A2, ENSG00000280321, PRR5L, RAG1, TRAF6, ENSG00000280331, IFTAP, RAG2, ALKBH3, ENSG00000246250, ALKBH3-AS1, AC087521.3, CD82, CD82-AS1, TP53I11, LINC02716, MAPK8IP1, PEX16, CREB3L1, ATG13, HARBI1, F2, LRP4, DDB2, KBTBD4,
NDUFS3, AGBL2, ENSG00000254518, SEPTIN7P11, SLC43A3, RTN4RL2, AP002893.1, UBE2L6, FAM111B, ENSG00000289635, DTX4, LOC105369329, LRRC10B, MIR4488, MIR1908, RPS2P37, LINC02733, ASRGL1, AP003306.2, AP003064.2, AHNAK, MTA2, LRRN4CL, ZBTB3, TMEM223,
MIR6514, NXF1, STX5, STX5-DT, TEX54, CHRM1, OTUB1, FLRT1, AP000721.2, DNAJC4, MIR7155, NRXN2, PYGM, MAP4K2, PPP2R5B, GPHA2, VPS51, FAUP4, EHBP1L1, ENSG00000289339, ENSG00000290026, AP001266.2, AP5B1, GAL3ST3, CD248,
MRPL11, PELI3, CCS, CCDC87, SYT12, AP001885.3, SSH3, CLCF1, ENSG00000256514, AP003419.3, PPP1CA, PTPRCAP, AIP, AP003385.3, ACY3, ALDH3B1, ENSG00000289908, CPT1A, MRGPRF, MRGPRF-AS1, AP001271.1, ANAPC15, ENSG00000256633, P2RY2, LOC124902709,
AP002761.4, P2RY6, P4HA3, P4HA3-AS1, MIR4696, GDPD5, MAP6, MOGAT2, LRRC32, AP003680.1, PRCP, DDIAS, CCDC89, HIKESHI, ME3, PRSS23, TMEM135, NOX4, TUBB4BP4, SLC36A4, DEUP1, VSTM5, ENSG00000250519, C11orf97, ENSG00000288789,
CWC15, KDM4D, ENSG00000245552, MAML2, CFAP300, YAP1, PDGFD, ENSG00000287245, ENSG00000289465, LOC100132078, BTG4, HOATZ, MIR34C, LAYN, AP001781.1, CRYAB, HSPB2, HSPB2-C11orf52, BCO2, PTS, ENSG00000288070, NCAM1, NCAM1-AS2, AP003174.1, ENSG00000256717,
ENSG00000279771, LINC02703, APOC3, SIDT2, ENSG00000280143, BACE1, IL10RA, SCN4B, JAML, IFT46, ARCN1, AP004609.1, RPS25, TRAPPC4, ENSG00000283704, ENSG00000245385, ENSG00000289553, NECTIN1-AS1, NECTIN1, ENSG00000254854, ENSG00000288047, LINC02744, LOC107984399, GRIK4, SORL1,
SORL1-AS1, MIR100HG, MIR125B1, UBASH3B, AP002762.3, AP001970.1, LOC124900305, SCN3B, NRGN, ROBO3, PKNOX2, PKNOX2-DT, LOC403312, ENSG00000260209, AP000821.1, ENSG00000257271, ENSG00000254607, LOC105369558, KIRREL3, KIRREL3-AS3, ENSG00000289223, ADAMTS15, LINC02873, NTM, ENSG00000254481,
GLB1L3, ENSG00000289399, B3GAT1, B3GAT1-DT, ENSG00000285735, ENSG00000256540, SLC6A12-AS1, CCDC77, WNK1, RAD52, ERC1, AC004803.1, LRTM2, LINC00940, ENSG00000256721, AC005841.1, TSPAN9, AC005865.2, DYRK4, AC005906.3, NTF3, CD9, PLEKHG6, LTBR, TAPBPL,
CD27-AS1, U47924.3, ENO2, MIR141, C1R, SLC2A3, RPS20P28, FAM86FP, AC092745.5, SMIM10L1, AC134349.1, MANSC1, HEBP1, HTR7P1, AC023790.2, EMP1, PTPRO, DERA, MGST1, LMO3, PLEKHA5, CMAS, ST8SIA1, LINC02955, ENSG00000278969,
RASSF8, RASSF8-AS1, FAR2, TMTC1, ENSG00000233381, RESF1, ENSG00000255760, CPNE8, ENSG00000257718, AC090630.1, NELL2, SLC38A4, AMIGO2, PCED1B, RPAP3, ENSG00000257433, ENDOU, AC121338.1, VDR, AC121338.2, TMEM106C, ENSG00000279840, CCNT1, ADCY6, ADCY6-DT,
WNT10B, AC011603.3, DDN-AS1, DHH, FAIM2, AC008147.1, MIR1293, AC121757.1, ENSG00000257389, ENSG00000257808, MYG1, MYG1-AS1, PRR13, ENSG00000257379, CISTR, HOXC13, HOXC13-AS, HOXC9, HOXC-AS1, HOXC4, ENSG00000250432, LINC02381, ITGA5, GDF11, SARNP,
ORMDL2, PYM1, SLC39A5, SNORD59A, ZBTB39, LRP1-AS, GLI1, LOC124902947, LOC128125814, ARHGEF25, B4GALNT1, AGAP2-AS1, ENSG00000257953, GIHCG, SLC16A7, TAFA2, PPM1H, RASSF3-AS1, MIR548C, MIR548Z, LEMD3, LOC124902953, MSRB3, LINC02454, HMGA2,
HMGA2-AS1, ENSG00000256083, LLPH, LLPH-DT, IRAK3, HELB, BEST3, PTPRB, PTPRR, LGR5, TSPAN8, AC011601.1, TRHDE, ENSG00000236333, ATXN7L3B, GLIPR1L2, GLIPR1, KRR1, ENSG00000258077, PHLDA1-AS1, E2F7, SYT1, PPFIA2, LOC102724680, ALX1,
AC010201.1, AC138123.1, ENSG00000257512, USP44, NTN4, AMDHD1, CCDC38, HAL, ENSG00000257878, LINC02453, ANKS1B, AC078916.1, ACTR6, ENSG00000257489, GOLGA2P5, SCYL2, DEPDC4, ANO4, GNPTAB, DRAM1, RPL9P24, WASHC3, ASCL1, C12orf42, AC089983.2,
EID3, CHST11, AC011595.2, AC079174.1, RNU7-94P, AC008119.1, TMEM119, SELPLG, AC087893.2, SVOP, ENSG00000279630, USP30, ENSG00000256262, AC007637.1, FOXN4, KCTD10, AC084876.1, ENSG00000279925, CUX2, ENSG00000257767, RPH3A, OAS1, OAS2, DTX1, CFAP73,
MIR6762, SDSL, ENSG00000257359, TBX5, TBX5-AS1, RN7SKP216, TBX3-AS1, AC009803.2, ENSG00000290033, KSR2, SRRM4, LINC00934, AC004263.2, RNF10, LOC128071547, POP5, HNF1A, ENSG00000279001, P2RX7, MIR7107, AC084018.2, CFAP251, LRRC43, RSRC2, KNTC1,
CCDC62, HIP1R, ENSG00000280381, AC145423.3, DNAH10, AC073593.2, MIR5188, ENSG00000256128, AC026336.2, PIWIL1, ENSG00000279650, AC073578.2, AC138466.1, LINC02361, AC131212.1, ANKLE2, LOC124903064, ZNF140, MPHOSPH8, PSPC1, ZMYM2, GJA3, ZDHHC20, MICU2, FGF9,
ENSG00000289860, LOC124903135, C1QTNF9B, GPR12, GSX1, ENSG00000261485, SLC46A3, MTUS2, UBL3, ENSG00000236094, TEX26-AS2, ENSG00000226968, AL627232.1, ENSG00000234535, MAB21L1, DCLK1, SUPT20H, TRPC4, ENSG00000287477, LHFPL6, MRPS31, KBTBD7, MTRF1, CCDC122, LACC1,
COG3, LCP1, LRRC63, ENSG00000287599, CAB39L, SETDB2, PHF11, ENSG00000288765, LINC00355, DACH1, LMO7-AS1, RPL7P44, AC001226.1, SLAIN1, MIR3665, MIR20A, MIR18A, MIR19A, MIR19B1, ENSG00000289878, STK24, ENSG00000224418, DOCK9, ENSG00000260992, GPR183,
NALCN, ITGBL1, FGF14, TNFSF13B, ENSG00000229792, LOC101927712, ENSG00000279237, MIR8073, AL442128.2, ARHGEF7-AS2, ATP11A, ENSG00000274922, ENSG00000235280, ENSG00000289354, ADPRHL1, TMEM255B, GAS6, GAS6-DT, RASA3, PARP2, AL355075.4, RPPH1, ANG, RNASE4, ENSG00000259171,
AL161668.4, ARHGEF40, TMEM253, TRAJ50, TRAJ51, TRAJ33, TRAJ32, TRAJ7, ENSG00000259003, ENSG00000259054, MMP14, HAUS4, MIR4707, SLC7A8, AP1G2, DHRS2, REC8, TINF2, ENSG00000289979, STXBP6, NOVA1, NOVA1-DT, ENSG00000289111, EGLN3, MBIP,
AL132857.1, PAX9, MIPOL1, TTC6, LRFN5, ENSG00000258636, ENSG00000289436, FANCM, ENSG00000258568, RPL36AL, MGAT2, KLHDC1, NEMF, AL133485.3, TMX1, ENSG00000258537, FRMD6, NID2, ENSG00000258503, AL365295.1, BMP4, LOC124903317, CGRRF1, ENSG00000285774, FDPSP3,
LGALS3, PELI2, AL138995.1, TMEM260, ARMH4, DACT1, CCDC175, RTN1, DHRS7, SIX6, AL049874.3, SIX1, CDC50B, ENSG00000258989, HIF1A-AS3, CHURC1-FNTB, CHURC1, AL139022.2, ARG2, ZFYVE26, ENSG00000258623, ZFP36L1, ACTN1-DT, AL391262.1, SRSF5,
RPL7AP6, LOC646548, SLC8A3, MED6, TTC9, TTC9-DT, ENSG00000259115, MAP3K9-DT, AC004817.5, DPF3, PSEN1, ENSG00000133961, AC005280.2, ENSG00000285006, RIOX1, ACOT2, AC005225.2, ALDH6A1, LIN52, ABCD4, LTBP2, AC013451.2, JDP2, ENSG00000259319, BATF,
FLVCR2, FLVCR2-AS1, TTLL5, ERG28, TGFB3, VASH1, ENSG00000258569, AF111169.2, LINC01629, ENSG00000289347, AC007375.3, TMEM63C, SPTLC2, ALKBH1, SLIRP, NRXN3, DIO2, DIO2-AS1, TSHR, SEL1L, FLRT2, FLRT2-AS1, GPR65, EML5, ENSG00000283627,
LINC00642, ENSG00000287663, FBLN5, TRIP11, CPSF2, NDUFB1, RIN3, LGMN, LINC02833, PRIMA1, AL132642.1, OTUB2, SERPINA6, AL390254.1, TUNAR, BDKRB1, ENSG00000258793, ENSG00000259059, BCL11B, AL110504.1, ENSG00000258504, AL157871.6, MIR345, RN7SL523P, SLC25A47,
ENSG00000258620, RN7SKP92, BEGAIN, ENSG00000289278, MEG3, ENSG00000274884, ENSG00000225746, RTL1, ENSG00000259023, WDR20, CINP, TECPR2, AL132801.1, EXOC3L4, ENSG00000288610, RPSAP5, AL049840.5, KIF26A, ENSG00000258748, ENSG00000289840, LINC02691, C14orf180, MIR4710, SIVA1, AL583722.2,
AHNAK2, TEX22, TMEM121, IGHM, SNRPN, ENSG00000214265, SNURF, ATP10A, GABRB3, AC127522.1, LCIIAR, LINC02352, LINC03034, OTUD7A, CHRNA7, ARHGAP11A, ENSG00000262728, ARHGAP11A-SCG5, GREM1, GREM1-AS1, EMC7, PGBD4, ACTC1, GJD2-DT, TUBAP11,
AQR, AC078909.2, LINC01852, ENSG00000259380, TSLIG3B, THBS1, ENSG00000276107, BMF, ENSG00000259307, RPLP0P10, INAFM2, CCDC9B, DISP2, ENSG00000289148, IVD, AC013356.3, CHST14, RHOV, ENSG00000274798, ENSG00000251161, CHAC1, MAPDA, LCMT2, ELL3, WDR76,
ENSG00000289277, TRIM69, LOC105370802, CEP152, ENSG00000259700, MIR4716, FGF7, TMOD2, AC026770.1, ENSG00000259712, ARPP19, AC018926.2, TEX9, AC025271.3, ALDH1A2, ENSG00000259285, LIPC, LIPC-AS1, ENSG00000278513, ENSG00000259353, ENSG00000259738, ANXA2, LACTB, FBXL22, SNX22,
PCLAF, ENSG00000259316, OAZ2, AC069368.2, MTFMT, SNORA24B, IGDCC3, IGDCC4, HACD3, AC011939.2, MEGF11, MIR4512, SKOR1, ITGA11, CORO2B, SPESP1, SPESP1-NOX5, EWSAT1, ENSG00000259215, MIR629, UACA, LARP6, AC064799.2, NR2E3, LOXL1,
LOXL1-AS1, PML, LOC124903523, STRA6, CYP11A1, ENSG00000261821, ARID3B, ENSG00000275527, EDC3, SCAMP5, COMMD4, NEIL1, ENSG00000275645, CIMAP1C, TMEM266, RCN2, TBC1D2B, SH2D7, AC090260.1, CHRNA3, CHRNB4, ENSG00000238166, LOC646938, ADAMTS7, ANKRD34C-AS1,
ENSG00000259642, ENSG00000279719, ARNT2, ARNT2-DT, AC023302.1, CEMIP, ENSG00000277782, IL16, ENSG00000259692, SAXO2, ENSG00000284803, WHAMM, HDGFL3, ENSG00000254779, LOC105370947, SEC11A, SLC28A1, MIR9-3, RHCG, ANPEP, LINC01585, FURIN, PRC1, SLCO3A1, ST8SIA2,
FAM174B, ENSG00000288872, RGMA, ENSG00000288991, NR2F2-AS1, LINC02351, FAM169BP, LUNAR1, SYNM, ENSG00000259475, MEF2A, ALDH1A3, ALDH1A3-AS1, LRRK1, ENSG00000259755, AC019254.2, LINC02348, HBZP1, HBM, HBQ1, FAM234A, RGS11, ARHGDIG, MRPL28, AL023881.1,
RAB11FIP3, RHBDL1, WDR24, Z92544.2, Z97653.1, METRN, LMF1-AS1, SOX8, CEROX1, SSTR5, SSTR5-AS1, CACNA1H, ENSG00000259910, ENSG00000280062, TMEM204, PKD1, MIR3180-5, BRICD5, AC009065.7, TEDC2, ENSG00000260874, NTN3, PRSS21, LOC101929566, ENSG00000289281,
AJ003147.1, TRIDDENT, AC005736.2, SEPTIN12, SMIM22, PPL, RBFOX1, METTL22, RN7SL743P, EMP2, SOCS1, RMI2, LOC105371083, ENSG00000262703, LITAF, SNN, ENSG00000175604, CPPED1, AC026401.2, ENSG00000241067, RPS15A, ARL6IP1, ENSG00000260342, COQ7, COQ7-DT,
SYT17, VPS35L, IQCK-AS1, OTOA, RRN3P1, MOSMO, AC092119.3, SMG1P1, RRN3P3, ENSG00000291060, HS3ST2, LOC107984851, SCNN1G, NDUFAB1, LINC02175, LCMT1, ENSG00000261045, KDM8, IL4R, AC106739.1, KATNIP, GTF3C1, LOC100128079, SBK1, LOC124903670,
RABEP2, TLCD3B, ZNF688, AC002310.2, ZNF689, ENSG00000289491, ZNF629, STX1B, AC135050.3, ENSG00000280160, TGFB1I1, AC074050.2, CLUHP3, KRABD5, ZNF267, LOC105371200, TP53TG3GP, AC018558.1, ENSG00000269622, ENSG00000260281, PHKB, ITFG1, CBLN1, SYNAGE, ZNF423,
AC007728.3, CYLD, CYLD-AS1, MIR3181, SALL1, LOC105371256, ENSG00000260057, CHD9NB, RBL2, AC018553.2, IRX3, ENSG00000279030, AC007336.1, SLC6A2, GNAO1, GNAO1-DT, MIR3935, AC009102.4, BBS2, CPNE2, ENSG00000260148, AC009090.3, CSNK2A2, AC009107.1, GINS3,
AC009118.2, CA7, ENSG00000288854, CES4A, ENSG00000289415, ENSG00000265690, LRRC36, KCTD19, TSNAXIP1, RANBP10, PSMB10, ESRP2, RNU4-30P, SNTB2, TERF2, CYB5B, ENSG00000260537, CALB2, ENSG00000261348, CHST4, SNORD71, ZFHX3-AS1, LINC01572, ENSG00000261227, FA2H,
GABARAPL2, ENSG00000287194, MON1B, NUDT7, LINC01229, MAFTRR, AC092130.1, DYNLRB2, ENSG00000259867, CDYL2, ATMIN, ENSG00000260213, MIR6504, ENSG00000279681, ENSG00000197943, HSD17B2, CDH13, LOC101928417, NECAB2, WFDC1, MEAK7, CRISPLD2, ZDHHC7, AC092275.1, GSE1-AS1,
GINS2, AC018695.9, FENDRR, FOXF1, FOXC2, ENSG00000260944, FOXL1, ENSG00000289423, NR3C1P1, AC105429.1, AC126696.1, ENSG00000260443, ZNF469, MIR5189, ANKRD11-AS2, LOC128462377, RPL13, ENSG00000200084, DBNDD1, DOC2B, TLCD2, MIR22, SERPINF2, ENSG00000262445, AC099684.3,
ENSG00000280333, ENSG00000262810, ENSG00000279340, AC090617.2, TRPV3, EMC6, TAX1BP3, NCBP3, AC118754.2, ZMYND15, CXCL16, TM4SF5, VMO1, ENSG00000280254, PLD2, CHRNE, ENO3, MIR6864, DERL2, MIS12, NLRP1, MED31, C17orf100, TEKT1, RNASEK-C17orf49,
BCL6B, SLC16A11, ASGR1, KCTD11, NLGN2, TMEM256, ENSG00000262481, FGF11, TNFSF12, TNFSF12-TNFSF13, ENSG00000277957, SOX15, RNF227, KCNAB3, ENSG00000262730, ENSG00000214999, ENSG00000288993, CTC1, GAS7, SCO1, DNAH9, MYOCD, MGC12916, ENSG00000230647, AC005703.2,
TEKT3, NCOR1, AC093484.4, SNORD65, ZNF287, ZNF624, AC098850.2, AC104024.3, ENSG00000225442, RASD1, SMCR5, AC007952.4, SNORD3D, ALDH3A2, AC115989.1, SPECC1-DT, LINC01563, DHRS7B, KCNJ12, AC068418.1, ENSG00000266673, LINC02002, LOC105371597, KSR1, LYRM9,
ENSG00000266202, UNC119, RAB34, SEZ6, NUFIP2, CORO6, AC104564.2, AC104564.5, CPD, ENSG00000290928, ATAD5, TEFM, RNF135, AC138207.4, EVI2A, ENSG00000278977, MYO1D, MYO1D-DT, SLFN5, AC022916.1, ENSG00000289211, MMP28, TAF15, AC015849.2, RDM1,
DHRS11, AC243585.1, LOC101929494, CISD3, LRRC37A11P, ENSG00000266013, STARD3, PNMT, ERBB2, GRB7, LRRC3C, AC090844.2, RARA-AS1, GJD3, IGFBP4, CCR7, AC019349.1, KRT42P, JUP, DNAJC7, HSD17B1-AS1, WNK4, BECN1, MIR6781, IFI35,
TMEM106A, LINC00910, RNU2-4P, ENSG00000288909, ARL4D, TMUB2, ASB16-AS1, AC003102.1, ENSG00000288877, RUNDC3A, AC003043.1, FAM171A2, DBF4B, KIF18B, ENSG00000267334, HEXIM1, AC142472.1, FMNL1-AS1, SPATA32, ENSG00000264070, ENSG00000291175, ENSG00000264589, MAPT-IT1, EFCAB13, ENSG00000263293,
TBX21, ENSG00000263798, AC018521.2, COPZ2, MIR152, SKAP1, HOXB-AS1, HOXB2, HOXB4, AC103702.1, HOXB-AS3, HOXB5, HOXB9, IGF2BP1, AC091133.3, PHOSPHO1, FLJ40194, SLC35B1, AC015795.1, SAMD14, H1-9P, COL1A1, TMEM92, ENSG00000279792, ENSG00000253102,
ACSF2, SPATA20, CACNA1G, AC005920.4, AC005920.1, AC005920.3, SPAG9, CA10, TOM1L1, LOC101927389, NOG, LOC101927557, ENSG00000280028, AC015813.1, TSPOAP1-AS1, MIR142, MIR142HG, ENSG00000290039, RNVU1-34, AC025521.1, GDPD1, WFDC21P, ENSG00000280852, LOC100996660, AC025048.7,
AC025048.1, ENSG00000267280, TBX2, AC005746.2, LINC02875, METTL2A, TLK2, TANC2, AC005972.3, ACE, LIMD2, ENSG00000279369, CD79B, ENSG00000285947, RGS9, CACNG4, ENSG00000289877, AC007448.5, PITPNC1, MAP2K6, SOX9, SOX9-AS1, ENSG00000227036, ENSG00000266501, KIF19,
GPRC5C, ENSG00000270993, LLGL2, MYO15B, ERLN, UNK, MIR4738, AC087289.5, EXOC7, RPL7P49, CYGB, MGAT5B, AC111170.1, LOC400622, ENSG00000283914, ENSG00000267737, SOCS3-DT, LOC124900399, TIMP2, C1QTNF1, ENSG00000262772, LINC01978, AC100791.3, AC116025.2, SLC26A11,
SGSH, NPTX1, LOC124904076, ENSG00000280351, AC110285.5, BAHCC1, MIR4740, ENSG00000278200, ENSG00000289140, AC139149.1, NOTUM, DCXR, DCXR-DT, AC129510.2, MIR6787, SECTM1, ENSG00000279744, ENSG00000266575, AP002478.2, AKAIN1, ENSG00000285575, EPB41L3, TMEM200C, LOC121725015, AP001021.3,
AP005202.1, RAB12, PPP4R1, ENSG00000263627, RAB31, ENSG00000267165, GNAL, AP005137.2, ENSG00000266955, ENSG00000280302, ENSG00000289550, AP005264.1, RNU6-170P, CEP76, ROCK1, GATA6, GATA6-AS1, AC027449.1, AC011731.1, ANKRD29, ZNF521, AC090206.1, AQP4-AS1, AQP4, B4GALT6,
AC017100.1, RNF125, ENSG00000263917, ASXL3, ENSG00000267642, ENSG00000280406, NOL4, AC104985.2, AC011815.2, ZNF396, CELF4, LOC124904288, LINC01902, SETBP1-DT, PSTPIP2, ARK2C, LOXHD1, ENSG00000286583, ZBTB7C, MYO5B, MRO, DCC, AC016383.1, RAB27B, CCDC68,
ST8SIA3, ATP8B1, ZNF532, CCBE1, AC010776.2, AC090409.1, HMSD, DSEL, DSEL-AS1, DOK6, AC119868.2, RTTN, LOC105372180, ENSG00000266256, ENSG00000276397, MBP, NFATC1, ENSG00000267409, AC021594.2, ADNP2, MIER2, HCN2, PALM, PRTN3, AC004528.2,
TMEM259, RNU6-2, SBNO2, ENSG00000279488, ADAMTSL5, ATP8B3, AC012615.4, BTBD2, AC005258.2, LINC01775, AC092068.2, DIRAS1, AC006538.4, SLC39A3, ENSG00000267001, ENSG00000252408, TEKTIP1, AC004637.1, MATK, ATCAY, DAPK3, PLIN4, PLIN5, PLIN3, NRTN,
ENSG00000284490, AC011471.2, ENSG00000280394, GTF2F1, ENSG00000214347, TUBB4A, TNFSF9, SH2D3A, ENSG00000268614, CAMSAP3, EVI5L, LRRC8E, CERS4, MARCHF2, ENSG00000267986, ZNF266, ENSG00000287275, ZNF561, ZNF561-AS1, ZNF562, UBL5, SHFL, AC020931.1, P2RY11, AC011511.3,
SLC44A2, YIPF2, TIMM29, ENSG00000267082, ANGPTL8, DOCK6, PLPPR2, CNN1, ZNF833P, ZNF441, ZNF491, AC008543.5, ZNF69, ZNF700, ENSG00000267179, ENSG00000257355, ZNF878, ZNF20, ZNF44, ZNF709, ENSG00000269755, ENSG00000269693, DHPS, ENSG00000285589, AC018761.2,
RTBDN-AS1, RTBDN, MAST1, DNASE2, AC020934.2, DAND5, LYL1, CACNA1A, ZSWIM4, ENSG00000267582, PODNL1, MISP3, MIR1199, LOC124904642, NDUFB7, CLEC17A, ADGRE2, SYDE1, ENSG00000268564, NOTCH3, LOC124904643, ENSG00000279198, FAM32A, ENSG00000290070, ENSG00000279748,
F2RL3, BABAM1, ENSG00000269307, MAP1S, B3GNT3, KCNN1, MPV17L2, PDE4C, FKBP8, KLHL26, GDF1, CERS1, HOMER3, ENSG00000269019, ENSG00000288837, LPAR2, ATP13A1, ENSG00000267383, ZNF85, ZNF431, LOC105372321, ZNF429, ZNF43, ZNF730, AC074135.1,
ZNF724, ZNF675, RPSA2, ZNF536, AC005597.1, TSHZ3, ENSG00000267662, ENSG00000290058, GPATCH1, ZNF302, SCGB2B2, ENSG00000279329, ZNF599, HPN, LOC124904701, ENSG00000221857, FXYD1, ENSG00000279619, LSR, U62631.1, LINC01531, AD000090.1, IGFLR1, PRODH2, SDHAF1,
ENSG00000267142, ZNF382, ZNF790-AS1, ZNF345, ENSG00000291239, ZNF585A, ZNF570, ZNF569, ZNF571-AS1, ENSG00000291089, C19orf33, PSMD8, GGN, SPRED3, ENSG00000267375, CAPN12, ENSG00000269547, FBXO27, DYRK1B, TTC9B, PRX, RAB4B, ENSG00000171570, DMAC2, ERFL,
ATP1A3, ENSG00000285505, PAFAH1B3, PRR19, TMEM145, ETHE1, CADM4, PLAUR, LYPD5, ZNF223, ZNF224, ZNF225-AS1, ZNF225, ZNF233, ZNF235, MIR8085, BCAM, NECTIN2, CKM, MIR330, DMWD, FOXA3, NOVA2, PNMA8B, PTGIR,
PRKD2, AP2S1, ZC3H4, MIR3190, MIR3191, EHD2, SULT2A1, CARD8, CARD8-AS1, EMP3, CYTH2, LOC105372430, LMTK3, CA11, IZUMO1, LOC105372432, BCAT2, AC026803.2, LHB, HRC, COX6CP7, FCGRT, RCN3, PRRG2, NOSIP,
KCNC3, AC008655.2, SYT3, SHANK1, KLKP1, CLDND2, ZNF175, ENSG00000289967, SPACA6, ZNF613, ZNF350, ZNF841, ZNF836, ENSG00000267827, AC010320.1, ZNF28, ZNF468, ZNF160, ZNF415, ENSG00000291131, ZNF677, VN1R103P, PRKCG, GP6, AC010327.5,
AC010327.7, TMEM86B, ENSG00000267706, TMEM190, ZNF579, ZNF784, CCDC106, MIMT1, ZIM2, ZNF264, ZNF547, TRAPPC2B, ENSG00000268133, ZNF772, ENSG00000268163, ENSG00000268266, ZNF419, ENSG00000268107, ZNF773, ZNF416, ZIK1, ZNF211, ZNF154, ZNF671, ZNF552
